Organism: Homo sapiens
Source: miEAA, GO Annotations indirect mature

microRNAs (8):
hsa-miR-425-5p, hsa-miR-92a-3p, hsa-miR-17-5p, hsa-miR-148a-3p, hsa-miR-324-5p, hsa-miR-877-5p, hsa-miR-744-5p, hsa-miR-1260b

microRNA set: phosphate:proton symporter activity (GO:0015317)
